TCF12 (transcription factor 12)
Homo sapiens, ChEA3 tissue library, muscle

Content: genes co-expressed with the factor in samples of this tissue

Co-expressed genes (300):
SPIN1, UBTD2, ZNF521, TCAF1, SP3, SMAD5, TP53BP1, CAPRIN1, SMARCAD1, MARCKS, DOCK1, KIF2A, SRGAP2, KCTD12, MIB1, TBC1D5, ANKRD50, MEX3C, CAND1, TBC1D16, CTNND1, CCDC88A, CNN3, GLI3, GPR161,
UBXN7, APAF1, SF3B1, TIA1, CCNG2, APPBP2, RALGPS2, PJA2, DHX15, TCEAL7, LAMB1, TTC3, AQR, LRCH1, GNB4, MOB1A, N4BP2, BBX, FNDC3A, MBOAT2, TRIM44, CDK19, CDK6, NHSL1, ZNF618,
ZNF12, VWA5A, ZNF260, ZDHHC20, KCTD3, TCF3, SEPTIN2, PPP4R1, RBPJ, LHFPL2, ZKSCAN1, GDI2, STIM2, PDS5A, POGLUT3, CSRNP3, PUM2, EIF3E, SPRED1, CMTR2, SCRN1, KLHL9, EXOC5, JAM3, GLCE,
CCDC14, PEG10, DZIP1, NUDT21, NSD3, OGN, CHD3, MAPK1, NRAS, ARMCX2, RBMS1, CD164, RIMKLB, CLCN5, ATP11B, SS18, ZNF286A, RBM12, KIF24, SEPTIN10, PCDH18, ZNF300, FAM171A2, SMARCE1, TRERF1,
SH3PXD2B, TMEM248, RBM15B, NET1, SRPK2, PHF14, PDS5B, PALM2AKAP2, EIF4G2, TASOR, WIPF1, CELF2, PLEKHA8, IL17RD, RP11-382A20.3, CSNK2A2, TRIQK, MTCL2, DTX4, SMARCA5, MATN2, NAP1L1, SEC31A, SLC71A1, CSNK1G3,
CYFIP1, MAP4K5, HS2ST1, NRK, YES1, TANC2, SENP1, NOTCH2, PLAGL1, TM9SF3, CILK1, SUCO, LDAH, RYK, NAB1, BBS9, NAV2, C4orf46, PBRM1, CTNNB1, COL6A6, LPIN2, PCGF3, COPB1, EFS,
TMEM26, LDLRAD3, XRN2, MAGI3, WAC, FUBP1, CLTC, SUPT20H, PTBP3, DCAF17, PROM1, LRRCC1, MATR3, AFF4, PTPRG, DCTN5, CBL, ROBO1, MAN1A2, AKAP11, TSPAN12, MIS18BP1, COL5A2, CERS6, SKP2,
ARHGEF10, CAPN6, YEATS2, MAGEL2, ZFR, EPHB4, PRKD3, WASF2, POLI, RHOBTB3, PAPSS1, FNBP1L, GNG2, NONO, SEPTIN7, KIAA0753, ARL15, EEIG2, CPSF6, PTGFRN, TSHZ3, PTPN9, PTPRA, CFAP97, AC240274.1,
CASK, ERBB3, EML4, SPTAN1, INS-IGF2, KIAA1549, AEBP2, ADAM10, TEAD2, KLF3, ADNP2, LRIG3, TGFBR1, ZC3HAV1L, QSER1, PAPOLA, EXTL2, PCDHGC3, KLHL42, CTDSPL2, ZKSCAN8, XRCC5, SHANK1, GNAQ, DPY19L3,
C5, IGSF1, TOP2B, SEMA3A, KDM5B, DCAF12L1, SESN3, DIP2B, ARB2A, IGF2BP2, HIP1, CREB1, CNTRL, SGCE, DCAF12L2, PARP4, TMEM39A, PRKD1, SLC39A10, MEX3D, CHD4, GPX7, XPO1, CHODL, ARHGEF2,
REST, ZNF711, WDR11, PDCD4, SEPTIN11, SYNCRIP, EBF3, ACAP2, RBFOX2, DYNC1I2, RNF217, KRT39, SPIN4, BMPR2, KRT40, ARCN1, DPY19L4, SMARCC1, MEST, ZC2HC1A, AZIN1, TMEM263, FYN, YWHAQ, GLIPR2,
MED1, SMC6, PJA1, PEG3, ATP7A, SET, DHX9, MAP3K7, VIRMA, DNAJB14, ZSCAN12, PRKACB, PANK3, C1QTNF2, ERI1, CEP290, BCLAF1, ZFYVE16, MAP4K4, PGAP1, PIP4K2A, HEATR1, CEP57, SPTLC1, HNRNPLL
